# 2-methoxy-6-polyprenyl-1,4-benzoquinol methyltransferase activity

Organism: Macaca mulatta
Source: Gene Ontology annotations
Aspect: molecular function
Evidence codes: IBA biological aspect of ancestor; IEA electronic annotation

Catalysis of the reaction: a 2-methoxy-6-all-trans-polyprenyl-1,4-benzoquinol + S-adenosyl-L-methionine = a 6-methoxy-3-methyl-2-all-trans-polyprenyl-1,4-benzoquinol + S-adenosyl-L-homocysteine + H+.

Genes annotated directly (1):
- COQ5 (coenzyme Q5, methyltransferase): enables, IEA; IBA

Identifier: GO:0008425
Synonyms: 2-polyprenyl-6-methoxy-1,4-benzoquinone methylase activity; 2-polyprenyl-6-methoxy-1,4-benzoquinone methyltransferase activity; coenzyme Q biosynthesis methyltransferase activity; coenzyme Q biosynthetic process methyltransferase activity
Parent terms: is a C-methyltransferase activity
